Organism: Homo sapiens
Source: Harmonizome dataset TISSUES Text-mining Tissue Protein Expression Evidence Scores
Set type: tissue
Association: protein-tissue associations from automated text-mining of biomedical literature
Measurement: association by text-mining

Genes (15):
- MECR (mitochondrial trans-2-enoyl-CoA reductase)
- NSA2 (NSA2 ribosome biogenesis factor)
- NR2C1 (nuclear receptor subfamily 2 group C member 1)
- USP1 (ubiquitin specific peptidase 1)
- USP2 (ubiquitin specific peptidase 2)
- CDT1 (chromatin licensing and DNA replication factor 1)
- ITPR3 (inositol 1,4,5-trisphosphate receptor type 3)
- ITPR1 (inositol 1,4,5-trisphosphate receptor type 1)
- HAND1 (heart and neural crest derivatives expressed 1)
- TIA1 (TIA1 cytotoxic granule associated RNA binding protein)
- CDK1 (cyclin dependent kinase 1)
- CASP3 (caspase 3)
- CDK2 (cyclin dependent kinase 2)
- PCNA (proliferating cell nuclear antigen)
- ACP3 (acid phosphatase 3)

Gene set: anterior silk gland
